GO term: viral process
Species: Bos taurus
Database: Gene Ontology annotations
Description: A multi-organism process in which a virus is a participant. The other participant is the host. Includes infection of a host cell, replication of the viral genome, and assembly of progeny virus particles. In some cases the viral genetic material may integrate into the host genome and only subsequently, under particular circumstances, 'complete' its life cycle.
Identifier: GO:0016032
Synonyms: virus process
Parent terms: is a biological_process
Child terms with annotated genes: viral latency (1); latent virus replication (1); release from viral latency (1); viral life cycle (62); virion assembly (21); viral genome packaging (1); virus maturation (2); viral release from host cell (12); viral genome replication (3); viral gene expression (14); viral translation (9); viral transcription (5); membrane fusion involved in viral entry into host cell (1); viral budding (14); transport of virus (1); IRES-dependent viral translational initiation (7); viral translational frameshifting (1); viral translational termination-reinitiation (4)
Aspect: biological process
Evidence codes: IEA electronic annotation

Genes annotated directly (1):
- LOC112443502 (uncharacterized LOC112443502): involved in, IEA

Further genes annotated to more specific terms (76):
- LRSAM1 (leucine rich repeat and sterile alpha motif containing 1)
- CHMP5 (charged multivesicular body protein 5)
- EIF3F (eukaryotic translation initiation factor 3 subunit F)
- CHMP6 (charged multivesicular body protein 6)
- CAV2 (caveolin 2)
- DAG1 (dystroglycan 1)
- HYAL2 (hyaluronidase 2)
- MVB12A (multivesicular body subunit 12A)
- JUN (Jun proto-oncogene, AP-1 transcription factor subunit)
- CLEC4G (C-type lectin domain family 4 member G)
- TBC1D20 (TBC1 domain family member 20)
- AGTR1 (angiotensin II receptor type 1)
- LRP1 (LDL receptor related protein 1)
- NPC1 (NPC intracellular cholesterol transporter 1)
- DHX9 (DExH-box helicase 9)
- RAB1A (RAB1A, member RAS oncogene family)
- TYRO3 (TYRO3 protein tyrosine kinase)
- DDX6 (DEAD-box helicase 6)
- ZNF639 (zinc finger protein 639)
- VPS4B (vacuolar protein sorting 4 homolog B)
- ILF3 (interleukin enhancer binding factor 3)
- NECTIN1 (nectin cell adhesion molecule 1)
- NRP1 (neuropilin 1)
- APOE (apolipoprotein E)
- LRP4 (LDL receptor related protein 4)
- SLC7A1 (solute carrier family 7 member 1)
- TPCN2 (two pore segment channel 2)
- NECTIN2 (nectin cell adhesion molecule 2)
- VPS4A (vacuolar protein sorting 4 homolog A)
- VCP (valosin containing protein)
- PTBP1 (polypyrimidine tract binding protein 1)
- GRK2 (G protein-coupled receptor kinase 2)
- CHMP1B (charged multivesicular body protein 1B)
- NECTIN4 (nectin cell adhesion molecule 4)
- EIF3L (eukaryotic translation initiation factor 3 subunit L)
- CLEC5A (C-type lectin domain containing 5A)
- XPR1 (xenotropic and polytropic retrovirus receptor 1)
- SLC20A2 (solute carrier family 20 member 2)
- GPR15 (G protein-coupled receptor 15)
- VPS37C (VPS37C subunit of ESCRT-I)
- MON1B (MON1 homolog B, secretory trafficking associated)
- MVB12B (multivesicular body subunit 12B)
- CCNT2 (cyclin T2)
- SHFL (shiftless antiviral inhibitor of ribosomal frameshifting)
- USP6NL (USP6 N-terminal like)
- CLDN1 (claudin 1)
- MYH9 (myosin heavy chain 9)
- EIF3D (eukaryotic translation initiation factor 3 subunit D)
- EIF2D (eukaryotic translation initiation factor 2D)
- LOC786363 (tumor susceptibility gene 101 protein)
- CHMP3 (charged multivesicular body protein 3)
- TPCN1 (two pore segment channel 1)
- CHMP4C (charged multivesicular body protein 4C)
- SIGLEC1 (sialic acid binding Ig like lectin 1)
- ACE2 (angiotensin converting enzyme 2)
- BICD1 (BICD cargo adaptor 1)
- AVPR1B (arginine vasopressin receptor 1B)
- CD4 (CD4 molecule)
- EPS15 (epidermal growth factor receptor pathway substrate 15)
- VPS37B (VPS37B subunit of ESCRT-I)
- USF1 (upstream transcription factor 1)
- KPNA2 (karyopherin subunit alpha 2)
- CLDN6 (claudin 6)
- EIF3A (eukaryotic translation initiation factor 3 subunit A)
- NECTIN3 (nectin cell adhesion molecule 3)
- SMPD1 (sphingomyelin phosphodiesterase 1)
- PCBP1 (poly(rC) binding protein 1)
- GTF2B (general transcription factor IIB)
- EIF3B (eukaryotic translation initiation factor 3 subunit B)
- RNASEK (ribonuclease K)
- CLDN9 (claudin 9)
- VLDLR (very low density lipoprotein receptor)
- CHMP4A (charged multivesicular body protein 4A)
- CSDE1 (cold shock domain containing E1)
- PIKFYVE (phosphoinositide kinase, FYVE-type zinc finger containing)
- ARL8B (ADP ribosylation factor like GTPase 8B)
